NADH binding
Escherichia coli K-12, Gene Ontology annotations

Binding to the reduced form, NADH, of nicotinamide adenine dinucleotide, a coenzyme involved in many redox and biosynthetic reactions.

Identifier: GO:0070404
Synonyms: NAD (reduced) binding; reduced NAD binding; reduced nicotinamide adenine dinucleotide binding
Parent terms: is a anion binding; is a NAD binding
Aspect: molecular function
Evidence codes: IDA direct assay

Genes annotated directly (4):
- serA (phosphoglycerate dehydrogenase): enables, IDA PMID:29494135; IDA PMID:8550422
- fabI (enoyl-): enables, IDA PMID:10398587
- ldhA (D-lactate dehydrogenase): enables, IDA PMID:4297265
- gltA (citrate synthase): enables, IDA PMID:2277

Complexes and other annotated entities (3):
- Alkyl hydroperoxide reductase complex: enables, IDA PMID:28270505
- NAD-dependent dihydropyrimidine dehydrogenase complex: enables, IDA PMID:21169495
- Respiratory chain complex I: enables, IDA PMID:18316732
